Kinase: CHEK1 (checkpoint kinase 1)
Organism: Homo sapiens
Source: PTMsigDB
Category: kinase substrate sites from in vitro kinase-to-phosphosite screens

Substrates and sites (79):
- AKAP12 (A-kinase anchoring protein 12): S143
- ALDOA (aldolase, fructose-bisphosphate A): T49
- ANXA5 (annexin A5): S116; T111
- APC (APC regulator of Wnt signaling pathway): S1760
- BOD1L1 (biorientation of chromosomes in cell division 1 like 1): S482
- CALU (calumenin): S125; S69
- CAMSAP2 (calmodulin regulated spectrin associated protein family member 2): S437
- CAPZB (capping actin protein of muscle Z-line subunit beta): S245
- CAT (catalase): S515; S517; T511
- CDV3 (CDV3 homolog): S8
- CHEK1 (checkpoint kinase 1): S202; S211; S186; S194; S321; S237
- CMPK1 (cytidine/uridine monophosphate kinase 1): S180
- DFFA (DNA fragmentation factor subunit alpha): S28
- EEF1D (eukaryotic translation elongation factor 1 delta): S86; T129
- EIF2S1 (eukaryotic translation initiation factor 2 subunit alpha): T279
- EIF2S3 (eukaryotic translation initiation factor 2 subunit gamma): S16
- FASN (fatty acid synthase): S265
- FLNA (filamin A): S2144; S2150
- FUS (FUS DNA/RNA binding protein): S461
- H1-4 (H1.4 linker histone, cluster member): S55
- H2BC13 (H2B clustered histone 13): T91
- HDGFL2 (HDGF like 2): S396
- HNRNPA1 (heterogeneous nuclear ribonucleoprotein A1): S22
- HNRNPK (heterogeneous nuclear ribonucleoprotein K): T70
- HNRNPU (heterogeneous nuclear ribonucleoprotein U): S248; S566; S780; T563
- HSP90B1 (heat shock protein 90 beta family member 1): T155
- HSPA4 (heat shock protein family A (Hsp70) member 4): S76
- HSPA8 (heat shock protein family A (Hsp70) member 8): S85
- HSPB1 (heat shock protein family B (small) member 1): S83
- IFI27L1 (interferon alpha inducible protein 27 like 1): S5
- KRT18 (keratin 18): S93
- LARP1 (La ribonucleoprotein 1, translational regulator): T670
- MYH9 (myosin heavy chain 9): S1304; S1915
- MYO1E (myosin IE): S1002
- NDRG3 (NDRG family member 3): T240; T243
- NELFE (negative elongation factor complex member E): S165
- NUCLEOLIN (nucleolin multifunctional protein): S356; S532
- OSTF1 (osteoclast stimulating factor 1): S202
- P0DMV8-2: S85
- PABPC1 (poly(A) binding protein cytoplasmic 1): T379
- PALLD (palladin, cytoskeletal associated protein): S479
- PDCD4 (programmed cell death 4): S68
- PDIA3 (protein disulfide isomerase family A member 3): S474
- PKM (pyruvate kinase M1/2): S77; T454; T80; T95
- PLS3 (plastin 3): S339
- PPA1 (inorganic pyrophosphatase 1): S248; T245
- PRRC2C (proline rich coiled-coil 2C): S1246
- PSMD11 (proteasome 26S subunit, non-ATPase 11): S298
- RBMX (RNA binding motif protein X-linked): S319
- RPL10 (ribosomal protein L10): S54
- RPL10A (ribosomal protein L10a): S3
- RPL18 (ribosomal protein L18): S140
- RPL19 (ribosomal protein L19): S122
- RPL26 (ribosomal protein L26): S23
- RPL27 (ribosomal protein L27): S39
- RPL4 (ribosomal protein L4): S55
- RPL5 (ribosomal protein L5): S185; S187
- RPS11 (ribosomal protein S11): T6
- RPS19 (ribosomal protein S19): S93
- RPS29 (ribosomal protein S29): S9
- RPS4X (ribosomal protein S4 X-linked): S204
- RPS7 (ribosomal protein S7): S4
- RPS8 (ribosomal protein S8): S159
- RSL24D1 (ribosomal L24 domain containing 1): S68
- SERBP1 (SERPINE1 mRNA binding protein 1): S199; S202; S208; S247
- SET (SET nuclear proto-oncogene): S141; S38
- SFPQ (splicing factor proline and glutamine rich): S283
- SNRPA1 (small nuclear ribonucleoprotein polypeptide A'): S226
- SRRM2 (serine/arginine repetitive matrix 2): S1539; S1542; S1101
- SRSF1 (serine and arginine rich splicing factor 1): S182
- SRSF10 (serine and arginine rich splicing factor 10): S133
- SRSF5 (serine and arginine rich splicing factor 5): S153
- TKT (transketolase): S439
- TMPO (thymopoietin): S167
- YBX1 (Y-box binding protein 1): S167
- YBX3 (Y-box binding protein 3): T286
- YWHAB (tyrosine 3-monooxygenase/tryptophan 5-monooxygenase activation protein beta): S4
- ZNF143 (zinc finger protein 143): T321
- ZRANB2 (zinc finger RANBP2-type containing 2): S181
